# neutrophil homeostasis (GO:0001780)

Organism: Mus musculus
Source: miEAA, GO Annotations indirect mature

microRNAs (35):
- mmu-let-7b-5p
- mmu-miR-1187
- mmu-miR-1198-5p
- mmu-miR-129-5p
- mmu-miR-17-5p
- mmu-miR-22-3p
- mmu-miR-297a-5p
- mmu-miR-297b-5p
- mmu-miR-297c-5p
- mmu-miR-301b-3p
- mmu-miR-30a-5p
- mmu-miR-30b-5p
- mmu-miR-30c-5p
- mmu-miR-30d-5p
- mmu-miR-30e-5p
- mmu-miR-3108-5p
- mmu-miR-329-3p
- mmu-miR-340-5p
- mmu-miR-362-3p
- mmu-miR-384-5p
- mmu-miR-466a-5p
- mmu-miR-466d-5p
- mmu-miR-466e-5p
- mmu-miR-466i-3p
- mmu-miR-466i-5p
- mmu-miR-466k
- mmu-miR-466l-5p
- mmu-miR-466n-5p
- mmu-miR-466p-5p
- mmu-miR-504-5p
- mmu-miR-511-3p
- mmu-miR-592-5p
- mmu-miR-669n
- mmu-miR-7b-5p
- mmu-miR-804
